microRNA set: Trastuzumab
Species: Homo sapiens
Database: miEAA, SM2miR mature

microRNAs (26):
- hsa-miR-21-5p
- hsa-miR-296-5p
- hsa-miR-1228-5p
- hsa-miR-28-5p
- hsa-miR-98-5p
- hsa-miR-210-3p
- hsa-miR-494-3p
- hsa-miR-30b-5p
- hsa-miR-187-5p
- hsa-miR-29b-3p
- hsa-miR-425-5p
- hsa-miR-23a-3p
- hsa-miR-149-3p
- hsa-miR-1268a
- hsa-miR-26b-5p
- hsa-miR-195-5p
- hsa-miR-125a-5p
- hsa-miR-100-5p
- hsa-miR-30c-5p
- hsa-miR-1246
- hsa-miR-1908-5p
- hsa-miR-125a-3p
- hsa-miR-30d-5p
- hsa-miR-26a-5p
- hsa-miR-18a-5p
- hsa-miR-663a
